Phenotype: viable elongated vegetative cell with swollen medial region
Species: Schizosaccharomyces pombe
Database: PomBase single-locus phenotype annotations
Description: A cell morphology phenotype in which a vegetative cell is viable, is elongated, has a larger diameter than normal near the equator (but not at the ends), and has an overall volume greater than normal.
Identifier: FYPO:0003389
Synonyms: medial bulge formation phenotype; viable elongated vegetative cell with swollen medial region during vegetative growth
Parent terms: is a viable elongated vegetative cell; is a viable swollen vegetative cell with abnormal cell shape; is a viable swollen elongated vegetative cell

Genes whose perturbation gives this phenotype (4):
- kin1 (MARK/PAR-1 kinase Kin1): kin1delta (deletion, microscopy) PMID:20624220
- mid1 (anillin-related medial ring protein Mid1): mid1+ (wild_type, Overexpression, microscopy) PMID:10930468
- shk1 (PAK-like kinase Shk1): shk1+ (wild_type, Overexpression, microscopy) PMID:8846783
- tea4 (tip elongation aberrant protein Tea4): cdr2-tea4N (fusion_or_chimera, Not assayed or wild type, microscopy) PMID:24554432
